# long-term memory

Organism: Rattus norvegicus
Source: Gene Ontology annotations
Aspect: biological process
Evidence codes: IBA biological aspect of ancestor; IDA direct assay; IEA electronic annotation; IEP expression pattern; IMP mutant phenotype; ISO sequence orthology; ISS sequence or structural similarity; TAS traceable author statement

The memory process that deals with the storage, retrieval and modification of information a long time (typically weeks, months or years) after receiving that information. This type of memory is typically dependent on gene transcription regulated by second messenger activation.

Genes annotated directly (32):
- Arc (activity-regulated cytoskeleton-associated protein): involved in, IMP PMID:10818134; ISS; ISO
- Calb1 (calbindin 1): involved in, IEA; ISO
- Camk2n1 (calcium/calmodulin-dependent protein kinase II inhibitor 1): involved in, ISS; ISO
- Camk4 (calcium/calmodulin-dependent protein kinase IV): involved in, ISS; ISO
- Cpeb3 (cytoplasmic polyadenylation element binding protein 3): involved in, IBA; ISO
- Crebbp (CREB binding lysine acetyltransferase): involved in, IMP PMID:32206715
- Drd2 (dopamine receptor D2): involved in, IMP PMID:17118678
- Egr1 (early growth response 1): involved in, IMP PMID:22906840; IBA
- Ehmt2 (euchromatic histone lysine methyltransferase 2): involved in, IMP PMID:22514307
- Eif2ak4 (eukaryotic translation initiation factor 2 alpha kinase 4): involved in, ISS; ISO
- Glud1 (glutamate dehydrogenase 1): involved in, IEP PMID:9275181
- Gria1 (glutamate ionotropic receptor AMPA type subunit 1): involved in, IMP PMID:19547753; ISO
- Grin2b (glutamate ionotropic receptor NMDA type subunit 2B): involved in, IEP PMID:20581725
- Lcn2 (lipocalin 2): involved in, IMP PMID:32174475
- Lrrn4 (leucine rich repeat neuronal 4): acts upstream of or within, ISO | involved in, IBA
- Mtor (mechanistic target of rapamycin kinase): involved in, IMP PMID:24076274
- Npas4 (neuronal PAS domain protein 4): involved in, ISS; IEA; ISO
- Ntf4 (neurotrophin 4): acts upstream of or within, ISO | involved in, ISS PMID:10869436
- Ntrk2 (neurotrophic receptor tyrosine kinase 2): involved in, IDA PMID:21136519
- Pcdh8 (protocadherin 8): involved in, TAS PMID:10383464
- Pja2 (praja ring finger ubiquitin ligase 2): involved in, IMP PMID:21423175
- Prkcz (protein kinase C, zeta): involved in, IMP PMID:17702943
- Rgs14 (regulator of G-protein signaling 14): involved in, ISS; IBA; IEA; ISO
- Rps6kb1 (ribosomal protein S6 kinase B1): involved in, IEP PMID:16885218
- Sgk1 (serum/glucocorticoid regulated kinase 1): involved in, IMP PMID:11891330
- Shank1 (SH3 and multiple ankyrin repeat domains 1): involved in, ISS; IEA; ISO
- Slc2a4 (solute carrier family 2 member 4): acts upstream of or within positive effect, IMP PMID:27881773
- Snap25 (synaptosome associated protein 25): involved in, IMP PMID:16870134
- Srf (serum response factor): involved in, IMP PMID:15816850
- Tac1 (tachykinin, precursor 1): involved in, IDA PMID:19071162
- Tacr1 (tachykinin receptor 1): involved in, IMP PMID:19071162
- Trpm4 (transient receptor potential cation channel, subfamily M, member 4): involved in, IMP PMID:29971514

Genes annotated directly: involved in, ISO (6):
- Nfatc4 (nuclear factor of activated T-cells 4)
- Acss2 (acyl-CoA synthetase short-chain family member 2)
- Apoe (apolipoprotein E)
- Reln (reelin)
- Kat2a (lysine acetyltransferase 2A)
- Ldlr (low density lipoprotein receptor)

Genes annotated directly: acts upstream of or within, ISO (11):
Ptchd1, Grin1, Ccnd2, Adcy1, Adcy8, Ctns, Chst10, Chd8, Slc17a7, Btbd9, Mecp2

Identifier: GO:0007616
Parent terms: is a memory
